Organism: Arabidopsis thaliana
Source: Gene Ontology annotations
Aspect: biological process
Evidence codes: IDA direct assay

Genes annotated directly (2):
- AT4G01150 (CURVATURE THYLAKOID 1A-like protein): acts upstream of or within, IDA PMID:23839788
- PSI-P (photosystem I P subunit): acts upstream of or within, IDA PMID:23839788

GO term: membrane bending
A membrane organization process resulting in the bending of a membrane.
Identifier: GO:0097753
Parent terms: is a membrane organization
